regulation of superoxide dismutase activity
Pseudomonas aeruginosa PAO1, Gene Ontology annotations

Any process that modulates the frequency, rate or extent of superoxide dismutase activity.

Identifier: GO:1901668
Synonyms: regulation of superoxide:superoxide oxidoreductase activity
Parent terms: is a regulation of oxidoreductase activity
Child terms with annotated genes: positive regulation of superoxide dismutase activity (1)
Aspect: biological process
Evidence codes: IMP mutant phenotype

Genes annotated directly (1):
- fur (ferric uptake regulation protein): involved in, IMP PMID:8763923

Further genes annotated to more specific terms (1):
- oxyR (transcriptional regulator)
